Transcription factor: ZNF454 (zinc finger protein 454)
Species: Homo sapiens
Database: ChEA3 tissue library, brain
Content: genes co-expressed with the factor in samples of this tissue

Co-expressed genes (300):
PSPC1P2, RP11-169K19.1, RP11-54I5.1, RP11-145A3.4, PIK3R4, AC011406.2, BNIP3P40, OR8B4, OR8B6P, LGALS2, RSL24D1P8, PCF11, KIAA0232, PIN1P1, RP11-549A6.1, CTB-50L17.2, RPL35AP23, TIMM9P3, RP11-640M9.4, PPIG, SRL, ASH1L, GAPDHP66, ROR2, NPVF,
PHB1P12, MYT1L, RP11-313M3.1, MTCO3P19, ZNF121, FABP5P1, DPY19L2P1, RASEF, YOD1, RP11-307N16.6, SLC25A6P3, GS1-259H13.7, ANKRD36, ZNF286A, ISL2, DMRT3, SLCO4C1, RP11-98D18.7, WDR5B, HTN1, RP11-1084J3.3, MRPL30P1, GNAT1, RAB22A, METTL8,
ZNF532, RP4-635E18.9, SLC5A1, RP11-323I15.2, RDH16, DACH1, EGFLAM, RPL7P11, RP4-814D15.2, ZNF792, LINC02210, RP11-153M3.1, RP1-76C18.1, CEP85L, CTC-360J11.4, ZNF471, ASTN2, B3GALT2, CICP9, ARRDC3, RPL23AP58, NCOA2, KICS2, MTND4P32, ACSM2A,
BARD1, TCAF2, FHOD1, PRDM7, RPAP2, RP5-1000K24.2, TCF4, PHIP, FCF1P7, ZNF135, SLC30A2, CCT6A3P, ADAMTSL3, ANKRD36C, GSTO2, SLC33A1, WDPCP, ZNF638, FRG1HP, ADD2, HOOK1, ZFPM2, ZNF518A, DCAF16, FBXO28,
LCN15, RP11-435P24.2, AC009060.1, BLOC1S6, ZSCAN30, CFAP69, RCAN3, ZC3H11D, ATOH8, OR6C6, XAF1, IGFL4, ASB3, KCNE4, CYP3A5, SULT1B1, IPO5P1, FAM241A, KCTD18, LDHAL6CP, ALKBH8, GEMIN8P4, RP11-616K22.1, KIAA1328, CLEC4C,
ZNF561, TRAV8-3, ALPK1, RAC1P4, MTCO2P19, CASP10, FRK, LINC02898, AMD1P4, ATF7IP2, FEZF2, TMEM212, AC008072.1, SH2D4B, AKR1B15, KYNU, ALG11, CRLF3, CC2D2B, CTD-2521M24.13, ITIH4, RAPGEF2, RP11-678L1.1, NMNAT1P4, CYSLTR1,
UGT2A1, SHPRH, FAM228B, TCERG1, CDR2, ATF2, RB1CC1, TUBA1A, TBC1D8B, CCDC38, KIR3DX1, GADL1, THSD7A, MIPOL1, TMEM45A, KIN, ALG10B, KCNV1, AKAP13, CDK11B, RP11-536C10.3, CLLU1, ACOT11, CCDC138, RP11-552E4.3,
RPL23AP66, PM20D1, ANKRD44, PGAP1, RP11-749H20.3, CSPG4P12, PNISR, OCLN, DELEC1, BAZ2B, TMEM236, DUX4L50, RP11-295H24.3, TMEM182, TRA2A, RP11-273P3.1, NFIA, MSRA, RPL21P44, TOB1, RPL26P37, TSC1, RFX2, EML6, FSIP2,
NBEA, RP11-118D22.3, NPIPA7, HEATR4, NYAP2, GLB1L3, KATNAL1, LCORL, TMEM221, KLHL24, USP33, ZBTB11, PSG11, SOD2, RNASE7, MCOLN2, AP002962.1, EPHA5, FAM111A, CEP290, TM4SF20, ETFDH, CA5B, ZBBX, RP11-386I23.1,
SFT2D2, RP11-1114A5.6, RGPD5, FOXG1, AKR1C6P, CSAD, PATE4, MIR9-1HG, SACK1F, NOPCHAP1, MYO5B, RASA2, KDM5A, ANKLE1, TNRC6B, CD180, VNN1, AL023806.1, MPPED2, KPNA5, APOL1, LRP8, CARINH, ATM, PABPC1P11,
RP11-166O4.4, RPL7P43, DPYSL2, AC010886.2, ELF2, RP11-484L7.2, MPV17L, GRM7, RMDN2, SPZ1, NEDD4, RP11-498E11.2, ZPBP2, CFLAR, OR8K4P, SPATA31C1, STON2, RP11-402L5.2, TUT4, ODF2L, ZFAT, DNAJB7, ATP10B, ATP9B, SHISA9,
SLA, PPP1R11, CDC25C, ANKRD26, EEF1B2P7, SLC4A8, ZC2HC1A, TRIM35, CCDC122, DMD, SLC38A6, TAS2R19, PCM1, FBXL2, CYB5R5, IGKV1OR1-1, PCDHA4, VASH2, PARP15, ZBTB18, ANKRD36B, RP11-126O22.8, REXO1L1P, RPL35AP31, PDE6A
